Organism: Homo sapiens
Source: DGIdb

Targets (8):
- CHR: TTD
- CHRNA1 (cholinergic receptor nicotinic alpha 1 subunit): inhibitor; ChEMBL
- CHRNA2 (cholinergic receptor nicotinic alpha 2 subunit): TEND, TTD, TdgClinicalTrial
- CHRNB1 (cholinergic receptor nicotinic beta 1 subunit): inhibitor; ChEMBL
- CHRND (cholinergic receptor nicotinic delta subunit): inhibitor; ChEMBL
- CHRNE (cholinergic receptor nicotinic epsilon subunit): inhibitor; ChEMBL
- CHRNG (cholinergic receptor nicotinic gamma subunit): inhibitor; ChEMBL
- CYP3A4 (cytochrome P450 family 3 subfamily A member 4): DTC

Compound: CISATRACURIUM BESYLATE
